perichondrium
Mus musculus, Alliance of Genome Resources curated wild-type expression

Identifier: EMAPA:35676
Parent terms: part of connective tissue
Aspect: anatomical structure

Genes expressed here (143):
- 9530018H14Rik (RIKEN cDNA 9530018H14 gene): (TS21, RNA in situ) PMID:31838787
- Adamts10 (ADAM metallopeptidase with thrombospondin type 1 motif 10): (TS23, RNA in situ) PMID:15355968
- Adamtsl5 (ADAMTS-like 5): (TS24, immunohistochemistry) PMID:23010571; (TS25, immunohistochemistry) PMID:23010571
- Aff1 (AF4/FMR2 family, member 1): (TS21, RNA in situ) PMID:9365243; (TS23, RNA in situ) PMID:9365243; 1 more
- Alcam (activated leukocyte cell adhesion molecule): (TS21, RNA in situ) PMID:41253813
- Ank (progressive ankylosis): (TS28, RNA in situ) PMID:12056852
- Ano5 (anoctamin 5): (TS21, RNA in situ) PMID:17418107; (TS20, RNA in situ) PMID:17418107
- Ano6 (anoctamin 6): (TS22, RNA in situ) PMID:22936354; (TS24, RNA in situ) PMID:22936354
- Asap1 (ArfGAP with SH3 domain, ankyrin repeat and PH domain1): (TS23, immunohistochemistry) PMID:31246957
- Aspm (abnormal spindle microtubule assembly): (TS24, RNA in situ) PMID:12351193
- Atoh8 (atonal bHLH transcription factor 8): (TS20, knock-in reporter) PMID:25578518
- Axin2 (axin 2): (TS22, knock-in reporter) PMID:18776145; (TS22, knock-in reporter) PMID:24161848
- Bcl2a1a (B cell leukemia/lymphoma 2 related protein A1a): (TS23, RNA in situ) PMID:8952545; (TS21, RNA in situ) PMID:8952545
- Bgn (biglycan): (TS21, RNA in situ) PMID:12799472; (TS23, RNA in situ) PMID:12799472
- Bmp2 (bone morphogenetic protein 2): (TS28, RNA in situ) PMID:17066377; (TS27, RNA in situ) PMID:17066377; 2 more
- Bmp3 (bone morphogenetic protein 3): (TS27, RNA in situ) PMID:17066377; (TS20, RNA in situ) PMID:17066377; 4 more
- Bmp4 (bone morphogenetic protein 4): (TS28, RNA in situ) PMID:17066377; (TS24, RNA in situ) PMID:17066377; 1 more
- Bmp5 (bone morphogenetic protein 5): (TS20, RNA in situ) PMID:17066377; (TS22, RNA in situ) PMID:9475750; 4 more
- Bmp6 (bone morphogenetic protein 6): (TS27, RNA in situ) PMID:17066377; (TS28, RNA in situ) PMID:17066377
- Bmpr1b (bone morphogenetic protein receptor, type 1B): (TS23, immunohistochemistry) PMID:8592941; (TS23, RNA in situ) PMID:10631182
- Bnc2 (basonuclin zinc finger protein 2): (TS27, knock-in reporter) PMID:26923665
- C2cd3 (C2 calcium-dependent domain containing 3): (TS22, knock-in reporter) PMID:34211969
- Cbs (cystathionine beta-synthase): (TS27, RNA in situ) PMID:12588964; (TS28, RNA in situ) PMID:12588964
- Ccn2 (cellular communication network factor 2): (TS22, immunohistochemistry) PMID:10595311; (TS22, RNA in situ) PMID:41253813; 5 more
- Cdo1 (cysteine dioxygenase 1, cytosolic): (TS22, RNA in situ) PMID:26119969
- Chrd (chordin): (TS21, RNA in situ) PMID:10767089; (TS23, RNA in situ) PMID:10767089
- Chrdl1 (chordin-like 1): (TS23, RNA in situ) PMID:11401399
- Col11a1 (collagen, type XI, alpha 1): (TS24, RNA in situ) PMID:11246003; (TS23, RNA in situ) PMID:9560475; 1 more
- Col11a2 (collagen, type XI, alpha 2): (TS23, RNA in situ) PMID:9560475
- Col15a1 (collagen, type XV, alpha 1): (TS26, immunohistochemistry) PMID:11827796; (TS27, immunohistochemistry) PMID:11827796; 2 more
- Col1a1 (collagen, type I, alpha 1): (TS22, RNA in situ) PMID:9286593; (TS26, RNA in situ) PMID:22427063; 3 more
- Col1a2 (collagen, type I, alpha 2): (TS26, immunohistochemistry) PMID:9880238; (TS25, RNA in situ) PMID:8785585
- Col2a1 (collagen, type II, alpha 1): (TS22, RNA in situ) PMID:8952549; (TS21, RNA in situ) PMID:12381733; 1 more
- Col5a2 (collagen, type V, alpha 2): (TS24, RNA in situ) PMID:1297453
- Col6a1 (collagen, type VI, alpha 1): (TS21, immunohistochemistry) PMID:8806434; (TS27, immunohistochemistry) PMID:8853993; 3 more
- Col6a2 (collagen, type VI, alpha 2): (TS22, immunohistochemistry) PMID:8806434; (TS21, immunohistochemistry) PMID:8806434; 1 more
- Col6a3 (collagen, type VI, alpha 3): (TS21, immunohistochemistry) PMID:8806434; (TS20, immunohistochemistry) PMID:8806434; 3 more
- Comp (cartilage oligomeric matrix protein): (TS26, immunohistochemistry) PMID:11052496
- Crabp1 (cellular retinoic acid binding protein I): (TS22, RNA in situ) PMID:24161848
- Csrp2 (cysteine and glycine-rich protein 2): (TS21, RNA in situ) PMID:11748300; (TS20, RNA in situ) PMID:11748300
- Ctnnb1 (catenin beta 1): (TS22, immunohistochemistry) PMID:24161848
- Dkk1 (dickkopf WNT signaling pathway inhibitor 1): (TS25, RNA in situ) PMID:16730481; (TS23, RNA in situ) PMID:16730481
- Dlx5 (distal-less homeobox 5): (TS22, RNA in situ) PMID:12895028; (TS21, RNA in situ) PMID:12895028
- Emilin3 (elastin microfibril interfacer 3): (TS28, immunohistochemistry) PMID:22334695; (TS22, RNA in situ) PMID:22334695
- Fbn1 (fibrillin 1): (TS21, RNA in situ) PMID:7744963; (TS20, immunohistochemistry) PMID:19940141; 2 more
- Fbn2 (fibrillin 2): (TS21, RNA in situ) PMID:7744963; (TS24, RNA in situ) PMID:7744963
- Fgf7 (fibroblast growth factor 7): (TS24, RNA in situ) PMID:7655084; (TS22, RNA in situ) PMID:7655084
- Fgfr2 (fibroblast growth factor receptor 2): (TS24, RNA in situ) PMID:12756187; (TS24, RNA in situ) PMID:1315677; 6 more
- Fgfr3 (fibroblast growth factor receptor 3): (TS26, RNA in situ) PMID:12960068; (TS24, RNA in situ) PMID:12960068
- Fn1 (fibronectin 1): (TS23, immunohistochemistry) PMID:8937746; (TS20, immunohistochemistry) PMID:8937746; 1 more
- Foxc1 (forkhead box C1): (TS23, RNA in situ) PMID:14512019; (TS22, RNA in situ) PMID:29322554; 1 more
- Foxc2 (forkhead box C2): (TS22, RNA in situ) PMID:33667029
- Gdf5 (growth differentiation factor 5): (TS28, RNA in situ) PMID:11850178
- Gja1 (gap junction protein, alpha 1): (TS20, RNA in situ) PMID:9438343
- Gli1 (GLI-Kruppel family member GLI1): (TS24, RNA in situ) PMID:20920500
- Gnb1 (guanine nucleotide binding protein (G protein), beta 1): (TS23, RNA in situ) PMID:32928505
- Gsc (goosecoid homeobox): (TS22, RNA in situ) PMID:9566956; (TS21, RNA in situ) PMID:9566956
- H4c3 (H4 clustered histone 3): (TS27, RNA in situ) PMID:23458899
- Hmcn1 (hemicentin 1): (TS27, immunohistochemistry) PMID:34504132
- Hoxa11 (homeobox A11): (TS21, knock-in reporter) PMID:31320650; (TS23, knock-in reporter) PMID:31320650
- Hoxa13 (homeobox A13): (TS27, RNA in situ) PMID:11850178
- Hoxa5 (homeobox A5): (TS22, immunohistochemistry) PMID:35557949
- Hoxd11 (homeobox D11): (TS27, RNA in situ) PMID:11850178
- Hoxd12 (homeobox D12): (TS27, RNA in situ) PMID:11850178
- Hoxd13 (homeobox D13): (TS27, RNA in situ) PMID:11850178; (TS21, immunohistochemistry) PMID:24161848; 2 more
- Hpse (heparanase): (TS24, immunohistochemistry) PMID:18589009; (TS26, RNA in situ) PMID:18589009; 1 more
- Hspg2 (perlecan (heparan sulfate proteoglycan 2)): (TS23, immunohistochemistry) PMID:10579729; (TS21, RNA in situ) PMID:9337134; 1 more
- Htra1 (HtrA serine peptidase 1): (TS22, RNA in situ) PMID:14973287; (TS23, immunohistochemistry) PMID:14973287
- Ibsp (integrin binding sialoprotein): (TS26, RNA in situ) PMID:20503377; (TS24, RNA in situ) PMID:22936354
- Id3 (inhibitor of DNA binding 3): (TS22, RNA in situ) PMID:7655079; (TS23, RNA in situ) PMID:7655079
- Ifitm5 (interferon induced transmembrane protein 5): (TS25, immunohistochemistry) PMID:23530031
- Ift140 (intraflagellar transport 140): (TS24, immunohistochemistry) PMID:31238004
- Ihh (Indian hedgehog): (TS24, RNA in situ) PMID:20920500
- Klf4 (Kruppel-like transcription factor 4 (gut)): (TS23, RNA in situ) PMID:10767086
- Maf (MAF bZIP transcription factor): (TS21, RNA in situ) PMID:12381733
- Matn4 (matrilin 4): (TS27, immunohistochemistry) PMID:11279097
- Mc1r (melanocortin 1 receptor): (TS21, RNA in situ) PMID:29316344
- Mecom (MDS1 and EVI1 complex locus): (TS22, RNA in situ) PMID:1893871
- Mettl1 (methyltransferase 1, tRNA methylguanosine): (TS27, immunohistochemistry) PMID:39255038
- Mmp13 (matrix metallopeptidase 13): (TS23, immunohistochemistry) PMID:17587297; (TS24, RNA in situ) PMID:30822518; 1 more
- Mmp14 (matrix metallopeptidase 14 (membrane-inserted)): (TS24, RNA in situ) PMID:30822518; (TS23, RNA in situ) PMID:30822518; 5 more
- Mmp2 (matrix metallopeptidase 2): (TS26, RNA in situ) PMID:30822518; (TS21, RNA in situ) PMID:30822518; 6 more
- Mmp9 (matrix metallopeptidase 9): (TS23, immunohistochemistry) PMID:17587297; (TS24, RNA in situ) PMID:30822518; 3 more
- Msx1 (msh homeobox 1): (TS24, RNA in situ) PMID:1353971; (TS25, RNA in situ) PMID:1353971; 1 more
- Myb (Myb proto-oncogene, transcription factor): (TS25, immunohistochemistry) PMID:25845979; (TS22, RNA in situ) PMID:25845979; 2 more
- Mybl2 (Myb proto-oncogene like 2): (TS23, RNA in situ) PMID:8808690
- Nbas (neuroblastoma amplified sequence): (TS24, immunohistochemistry) PMID:29929043; (TS21, immunohistochemistry) PMID:29929043
- Ncor2 (nuclear receptor co-repressor 2): (TS21, RNA in situ) PMID:10097068
- Ngf (nerve growth factor): (TS23, immunohistochemistry) PMID:8907554; (TS22, immunohistochemistry) PMID:8907554
- Notch1 (notch 1): (TS24, immunohistochemistry) PMID:14586790
- Nr2c2 (nuclear receptor subfamily 2, group C, member 2): (TS22, RNA in situ) PMID:9593676
- Ofd1 (OFD1, centriole and centriolar satellite protein): (TS24, RNA in situ) PMID:20920500
- Panx3 (pannexin 3): (TS27, RNA in situ) PMID:23233153
- Pax1 (paired box 1): (TS21, RNA in situ) PMID:17418107; (TS20, RNA in situ) PMID:17418107
- Pbx1 (pre B cell leukemia homeobox 1): (TS21, immunohistochemistry) PMID:18691704
- Pbx2 (pre B cell leukemia homeobox 2): (TS21, immunohistochemistry) PMID:18691704
- Pcna (proliferating cell nuclear antigen): (TS22, immunohistochemistry) PMID:25845979; (TS25, immunohistochemistry) PMID:25845979
- Plpp3 (phospholipid phosphatase 3): (TS21, knock-in reporter) PMID:19123136
- Pofut2 (protein O-fucosyltransferase 2): (TS22, RNA in situ) PMID:35167946
- Pomc (pro-opiomelanocortin-alpha): (TS21, immunohistochemistry) PMID:29316344
- Postn (periostin, osteoblast specific factor): (TS26, immunohistochemistry) PMID:18040074; (TS23, RNA in situ) PMID:12799472
- Preb (prolactin regulatory element binding): (TS22, RNA in situ) PMID:10704286
- Prickle1 (prickle planar cell polarity protein 1): (TS22, immunohistochemistry) PMID:24161848
- Prkd3 (protein kinase D3): (TS21, immunohistochemistry) PMID:18439271
- Prrx1 (paired related homeobox 1): (TS23, RNA in situ) PMID:1360403
- Ptch1 (patched 1): (TS21, RNA in situ) PMID:18957550; (TS22, RNA in situ) PMID:11171337; 4 more
- Pth1r (parathyroid hormone 1 receptor): (TS24, RNA in situ) PMID:20920500
- Rara (retinoic acid receptor, alpha): (TS28, RNA in situ) PMID:19389355
- Rarb (retinoic acid receptor, beta): (TS24, RNA in situ) PMID:1353971; (TS23, RNA in situ) PMID:9240560; 1 more
- Rian (RNA imprinted and accumulated in nucleus): (TS23, RNA in situ) PMID:21305344
- Rspry1 (ring finger and SPRY domain containing 1): (TS26, immunohistochemistry) PMID:26365341
- Runx1 (runt related transcription factor 1): (TS28, knock-in reporter) PMID:12811823; (TS27, knock-in reporter) PMID:12811823
- Sdc2 (syndecan 2): (TS25, RNA in situ) PMID:8187643
- Serpinh1 (serine (or cysteine) peptidase inhibitor, clade H, member 1): (TS26, immunohistochemistry) PMID:9880238
- Skil (SKI-like proto-oncogene): (TS22, RNA in situ) PMID:8834472; (TS21, RNA in situ) PMID:8834472
- Smad1 (SMAD family member 1): (TS23, immunohistochemistry) PMID:23458899
- Smad5 (SMAD family member 5): (TS23, immunohistochemistry) PMID:23458899
- Smad9 (SMAD family member 9): (TS23, immunohistochemistry) PMID:23458899
- Sp7 (Sp7 transcription factor 7): (TS21, RNA in situ) PMID:17579353; (TS23, RNA in situ) PMID:17579353; 4 more
- Stc1 (stanniocalcin 1): (TS20, RNA in situ) PMID:11897801; (TS20, immunohistochemistry) PMID:11897801
- Stra6 (stimulated by retinoic acid gene 6): (TS24, RNA in situ) PMID:8792610; (TS21, RNA in situ) PMID:8792610
- Tfdp1 (transcription factor Dp 1): (TS22, RNA in situ) PMID:9000141
- Tgfb1 (transforming growth factor, beta 1): (TS22, immunohistochemistry) PMID:8119124
- Tgfb3 (transforming growth factor, beta 3): (TS24, RNA in situ) PMID:2015789
- Tgfbi (transforming growth factor, beta induced): (TS22, RNA in situ) PMID:10913330; (TS25, RNA in situ) PMID:10913330; 1 more
- Tgfbr1 (transforming growth factor, beta receptor I): (TS21, immunohistochemistry) PMID:9879710; (TS23, immunohistochemistry) PMID:9879710; 2 more
- Tgfbr2 (transforming growth factor, beta receptor II): (TS21, immunohistochemistry) PMID:9879710; (TS23, immunohistochemistry) PMID:9879710; 2 more
- Tgm2 (transglutaminase 2, C polypeptide): (TS22, immunohistochemistry) PMID:23896968
- Thbs1 (thrombospondin 1): (TS26, RNA in situ) PMID:9373030; (TS22, RNA in situ) PMID:24161848
- Thbs2 (thrombospondin 2): (TS26, immunohistochemistry) PMID:9705966; (TS26, RNA in situ) PMID:9373030; 1 more
- Thsd4 (thrombospondin, type I, domain containing 4): (TS20, immunohistochemistry) PMID:19940141; (TS27, immunohistochemistry) PMID:19940141; 1 more
- Timp1 (tissue inhibitor of metalloproteinase 1): (TS23, RNA in situ) PMID:30822518; (TS26, RNA in situ) PMID:30822518; 1 more
- Timp2 (tissue inhibitor of metalloproteinase 2): (TS26, RNA in situ) PMID:30822518; (TS21, RNA in situ) PMID:30822518; 5 more
- Timp3 (tissue inhibitor of metalloproteinase 3): (TS24, RNA in situ) PMID:30822518
- Tnc (tenascin C): (TS24, RNA in situ) PMID:23458899; (TS24, immunohistochemistry) PMID:22972626
- Twist1 (twist basic helix-loop-helix transcription factor 1): (TS26, RNA in situ) PMID:22427063
- Twist2 (twist basic helix-loop-helix transcription factor 2): (TS23, RNA in situ) PMID:7589808
- Vim (vimentin): (TS23, immunohistochemistry) PMID:18192284
- Wnt5a (WNT family member 5A): (TS22, RNA in situ) PMID:24161848; (TS21, RNA in situ) PMID:24161848; 1 more
- Wnt5b (WNT family member 5B): (TS22, RNA in situ) PMID:24161848
- Wnt6 (WNT family member 6): (TS24, RNA in situ) PMID:19815519
- Zeb1 (zinc finger E-box binding homeobox 1): (TS23, immunohistochemistry) PMID:18192284; (TS21, RNA in situ) PMID:22350174; 1 more
- Zfp521 (zinc finger protein 521): (TS23, RNA in situ) PMID:19095088; (TS27, RNA in situ) PMID:19095088
